Disease: sphingolipidosis
Species: Danio rerio
Database: Alliance of Genome Resources disease annotations
Description: A lipid storage disease characterized by functional deficiencies in the enzymes needed for lysosomal degradation of sphingolipid substrates.
Identifier: DOID:1927
Synonyms: sphingolipidoses; sphingolipid storage disease; sphingolipid storage diseases
Parent terms: is a Lysosomal Storage Diseases, Nervous System; is a lipid storage disease
Child terms with annotated genes: mucosulfatidosis (1); Farber lipogranulomatosis (2); metachromatic leukodystrophy (5); Krabbe disease (3); Fabry disease (6); Niemann-Pick disease (5); Gaucher's disease (10); gangliosidosis (4); sea-blue histiocytosis (2); Sulfatidosis (6)
Evidence codes: IEA electronic annotation

Associated genes (5):
- asah1a (N-acylsphingosine amidohydrolase 1a): implicated via orthology, IEA based on ASAH1 (Hsa)
- spns3 (SPNS lysolipid transporter 3, sphingosine-1-phosphate (putative)): implicated via orthology, IEA based on spin (Dme)
- spns1 (SPNS lysolipid transporter 1, lysophospholipid): implicated via orthology, IEA based on spin (Dme)
- spns2 (SPNS lysolipid transporter 2, sphingosine-1-phosphate): implicated via orthology, IEA based on spin (Dme)
- asah1b (N-acylsphingosine amidohydrolase 1b): implicated via orthology, IEA based on ASAH1 (Hsa)

Further genes annotated to more specific terms (34):
gba1, agt, tnfa, apoeb, chia.2, npc1, chia.3, galcb, psap, chia.5, arsa, hexa, npc1l1, naga, galca, gm2a, hexb, vdra, sumf1, smpd1, npc2.1, mala.2, chia.4, vdrb, npc2.2,
malb, tnfb, pklr, chia.1, ace, gla, mala.1, glb1, apoea
